GO term: glutamate-cysteine ligase catalytic subunit binding
Species: Caenorhabditis elegans
Database: Gene Ontology annotations
Description: Binding to the catalytic subunit of glutamate-cysteine ligase.
Identifier: GO:0035226
Parent terms: is a enzyme binding
Aspect: molecular function
Evidence codes: IBA biological aspect of ancestor; IEA electronic annotation

Genes annotated directly (1):
- gclm-1 (GCS light chain): enables, IEA; IBA
